positive regulation of natural killer cell activation
Homo sapiens, Gene Ontology annotations

Any process that activates or increases the frequency, rate or extent of natural killer cell activation.

Identifier: GO:0032816
Synonyms: positive regulation of NK cell activation; up regulation of natural killer cell activation; up-regulation of natural killer cell activation; upregulation of natural killer cell activation
Parent terms: is a regulation of natural killer cell activation; is a positive regulation of lymphocyte activation
Regulates: positively regulates natural killer cell activation
Child terms with annotated genes: positive regulation of natural killer cell proliferation (10); positive regulation of natural killer cell differentiation (4)
Aspect: biological process
Evidence codes: IBA biological aspect of ancestor; IC inferred by curator; IDA direct assay; IEA electronic annotation

Genes annotated directly (7):
- HLA-E (major histocompatibility complex, class I, E): involved in, IDA PMID:37264229
- IL12A (interleukin 12A): involved in, IDA PMID:1674604
- IL12B (interleukin 12B): involved in, IDA PMID:1674604; IC PMID:20027291
- IL23A (interleukin 23 subunit alpha): involved in, IC PMID:20027291
- MIR130A (microRNA 130a): involved in, IDA PMID:31883616
- RASGRP1 (RAS guanyl releasing protein 1): involved in, IEA
- TYROBP (transmembrane immune signaling adaptor TYROBP): involved in, IBA; IEA

Further genes annotated to more specific terms (9):
IL12RB2, FLT3LG, IL12RB1, IL18, IL23R, FCGR3A, AXL, ZBTB1, GAS6
